Organism: Sus scrofa
Source: Gene Ontology annotations
Aspect: biological process
Evidence codes: ISS sequence or structural similarity

Genes annotated directly (1):
- GPR3 (G protein-coupled receptor 3): involved in, ISS

Further genes annotated to more specific terms (15):
DMRT1 FBXO5 HORMAD1 HORMAD2 NANOS2 NPR2 PSMA8 RAD1 RAD51AP1 RGS22 SIRT2 STRA8 TRIP13 WEE2 ZNF605

GO term: regulation of meiotic nuclear division
Any process that modulates the frequency, rate or extent of meiotic nuclear division, the process in which the nucleus of a diploid cell divides twice forming four haploid cells, one or more of which usually function as gametes.
Identifier: GO:0040020
Parent terms: is a regulation of cell cycle process; is a regulation of meiotic cell cycle; is a regulation of nuclear division
Regulates: regulates meiotic nuclear division
Child terms with annotated genes: negative regulation of meiotic nuclear division (8); positive regulation of meiotic nuclear division (5); regulation of meiosis I (2)
